Organism: Homo sapiens
Source: Harmonizome dataset CTD Gene-Chemical Interactions
Set type: chemical
Association: gene-chemical associations by manual literature curation
Measurement: association by literature curation

Genes (54):
ACHE, AGER, AKT1, BCL2, BRAF, CASP3, CASP8, CAT, CCND1, CCNE1, CDK1, CDK4, CDK5, CDK7, CDK9, CDKN1A, CXCL8, CYP11A1, CYP1A1, CYP1B1, CYP3A4, ESR1, ESR2, GJA1, HMGB1,
HMOX1, HSD3B1, ICAM1, IGF1, IGF1R, IGFBP2, IL10, IVL, LPO, MAP2K2, MAP2K4, MAP2K6, MAPK1, MAPK14, MAPK3, MAPK8, NFE2L2, PARP1, PCNA, PLA2G2A, RB1, RPS6KA1, RPS6KA3, SELE, STAR,
TLR2, TLR4, TNF, VCAM1

Gene set: lycopene
An acyclic carotene commonly obtained from tomatoes and other red fruits. (Chemical Entities of Biological Interest Ontology, CHEBI_15948)
Link: http://ctdbase.org/detail.go?type=chem&acc=C015329
